dense core granule priming (GO:0061789)
Mus musculus, miEAA, GO Annotations indirect mature

microRNAs (7):
- mmu-miR-466d-5p
- mmu-miR-466i-5p
- mmu-miR-9-5p
- mmu-miR-466l-5p
- mmu-miR-758-3p
- mmu-miR-466n-5p
- mmu-miR-466k
